Organism: Homo sapiens
Source: Harmonizome dataset Biocarta Pathways
Set type: pathway
Association: protein-pathway associations from curated pathways
Measurement: association by literature curation

Genes (8):
- UBE2G2 (ubiquitin conjugating enzyme E2 G2)
- UBE2L6 (ubiquitin conjugating enzyme E2 L6)
- UBE2E2 (ubiquitin conjugating enzyme E2 E2)
- PRKN (parkin RBR E3 ubiquitin protein ligase)
- SUMO1 (small ubiquitin like modifier 1)
- GPR37 (G protein-coupled receptor 37)
- UBE2L3 (ubiquitin conjugating enzyme E2 L3)
- UBE2G1 (ubiquitin conjugating enzyme E2 G1)

Set: role of parkin in ubiquitin-proteasomal pathway
Link: http://cgap.nci.nih.gov/Pathways/BioCarta/h_parkinPathway
